# cfa-miR-8792

Organism: Canis lupus familiaris
Source: miRDB v6.0
Method: targets predicted by MirTarget, scored from 50 to 100; a score above 80 is most likely real

Predicted targets, score 80 to 90 (25):
STC1, MED24, HSD17B12, NSD2, PXK, MRM2, LARP1, TYW5, RGS18, UBE2Q2, FRMPD4, CLPB, C34H3orf70, DOP1A, PRUNE1, TUT7, WDR7, ITIH2, DGKH, TSPOAP1, MACROH2A1, NBEA, UNC13C, ZNF652, OSBPL3

Predicted targets, score 90 to 100 (8):
CLIC2 EIF4A2 GMCL1 GTF3C2 KALRN PPM1A SLC10A1 UBE2D3

Transcript models since retired from RefSeq, score 80 or more (78):
- XM_003431631
- XM_003431647
- XM_003433264
- XM_005620315
- XM_005622377
- XM_005622378
- XM_005623469
- XM_005624721
- XM_005624722
- XM_005624723
- XM_005626557
- XM_005626558
- XM_005628266
- XM_005628347
- XM_005628591
- XM_005628593
- XM_005628594
- XM_005628641
- XM_005628642
- XM_005629372
- XM_005632927
- XM_005633933
- XM_005633934
- XM_005635468
- XM_005639576
- XM_005639577
- XM_005639578
- XM_005639579
- XM_005639580
- XM_005639835
- XM_005639837
- XM_005640827
- XM_005641699
- XM_014106317
- XM_014106318
- XM_014106319
- XM_014106321
- XM_014107375
- XM_014109043
- XM_014109539
- XM_014109626
- XM_014109627
- XM_014109628
- XM_014110625
- XM_014111009
- XM_014111739
- XM_014111894
- XM_014111895
- XM_014111896
- XM_014111897
- XM_014111898
- XM_014114456
- XM_014115669
- XM_014115673
- XM_014115674
- XM_014115678
- XM_014115680
- XM_014115683
- XM_014115685
- XM_014115941
- XM_014116693
- XM_014116696
- XM_014118124
- XM_014118606
- XM_014118868
- XM_014118875
- XM_014119119
- XM_014120637
- XM_014120638
- XM_014121919
- XM_014121920
- XM_532215
- XM_533278
- XM_534599
- XM_539154
- XM_544689
- XM_545466
- XM_849368
